METHYLBENZETHONIUM
Homo sapiens, Probes & Drugs

Targets (20):
- UBE2N (ubiquitin conjugating enzyme E2 N): biochemical pActivity 5.04
- ALDH1A1 (aldehyde dehydrogenase 1 family member A1): biochemical pActivity 4.4
- RAD52 (RAD52 DNA repair protein): biochemical pActivity 4.69
- KMT2A (lysine methyltransferase 2A): biochemical pActivity 5.9
- CYP2D6 (cytochrome P450 family 2 subfamily D member 6 (gene/pseudogene)): biochemical pActivity 4.9
- LMNA (lamin A/C): biochemical pActivity 4.85
- BCL2A1 (BCL2 related protein A1): biochemical pActivity 4.83
- PF3D7_1443900: biochemical pActivity 5.11
- TSHR (thyroid stimulating hormone receptor): biochemical pActivity 5.1
- CYP1A2 (cytochrome P450 family 1 subfamily A member 2): biochemical pActivity 4.9
- TP53 (tumor protein p53): biochemical pActivity 4.6
- HSP90AA1 (heat shock protein 90 alpha family class A member 1): biochemical pActivity 5.12
- FTL (ferritin light chain): biochemical pActivity 4.75
- USP2 (ubiquitin specific peptidase 2): biochemical pActivity 4.55
- FFP: biochemical pActivity 5.0
- AMPC: biochemical pActivity 5.2
- APAF1 (apoptotic peptidase activating factor 1): biochemical pActivity 4.67
- MEN1 (menin 1): biochemical pActivity 5.9
- RORC (RAR related orphan receptor C): biochemical pActivity 4.9
- MAPT (microtubule associated protein tau): biochemical pActivity 4.65
